FlhDC
Escherichia coli K-12, iModulonDB, PRECISE 278

Regulator: FlhDC
Function: Flagella assembly
Category: Structural Components
Method: independent component analysis of RNA-seq profiles; genes with weights of opposite sign move in opposite directions

Genes (41):
- flgB (flagellar basal-body rod protein FlgB): weight +0.245
- flgC (flagellar basal-body rod protein FlgC): weight +0.231
- fliA (RNA polymerase sigma factor FliA): weight +0.230
- flgD (flagellar biosynthesis, initiation of hook assembly): weight +0.228
- flgE (flagellar hook protein FlgE): weight +0.210
- flgF (flagellar basal-body rod protein FlgF): weight +0.201
- fliL (flagellar protein FliL): weight +0.190
- fliF (flagellar basal-body MS-ring and collar protein): weight +0.184
- flgG (flagellar basal-body rod protein FlgG): weight +0.172
- fliM (flagellar motor switch protein FliM): weight +0.164
- fliN (flagellar motor switch protein FliN): weight +0.157
- fliG (flagellar motor switch protein FliG): weight +0.156
- fliI (flagellar export ATPase FliI): weight +0.156
- fliH (flagellar biosynthesis protein FliH): weight +0.155
- fliE (flagellar protein FliE): weight +0.152
- flgH (flagellar L-ring protein): weight +0.150
- flhB (flagellar biosynthesis protein FlhB): weight +0.149
- flgA (flagellar basal body P-ring formation protein FlgA): weight +0.143
- yecR (lipoprotein YecR): weight +0.139
- flgI (flagellar P-ring protein): weight +0.138
- flgJ (putative peptidoglycan hydrolase FlgJ): weight +0.138
- fliJ (flagellar biosynthesis protein FliJ): weight +0.135
- fliZ (DNA-binding transcriptional regulator FliZ): weight +0.133
- fliO (flagellar biosynthesis protein FliO): weight +0.127
- fliP (flagellar biosynthesis protein FliP): weight +0.117
- fliK (flagellar hook-length control protein): weight +0.110
- flhE (flagellar protein FlhE): weight +0.092
- ymdA (uncharacterized protein YmdA): weight +0.091
- fliD (flagellar filament capping protein): weight +0.091
- flgK (flagellar hook-filament junction protein 1): weight +0.085
- fliQ (flagellar biosynthesis protein FliQ): weight +0.085
- flgM (anti-sigma factor for FliA (sigma(28))): weight +0.078
- flhA (flagellar biosynthesis protein FlhA): weight +0.078
- flgN (flagellar biosynthesis protein FlgN): weight +0.077
- fliS (flagellar biosynthesis protein FliS): weight +0.072
- flgL (flagellar hook-filament junction protein 2): weight +0.065
- fliT (flagellar biosynthesis protein FliT): weight +0.058
- pdeH (cyclic di-GMP phosphodiesterase PdeH): weight +0.058
- fliR (flagellar biosynthesis protein FliR): weight +0.057
- flhC (DNA-binding transcriptional dual regulator FlhC): weight +0.051
- flhD (DNA-binding transcriptional dual regulator FlhD): weight +0.050
